FAM83E (Homo sapiens): relations recorded in curated interaction databases

FAM83E interacts with CSNK1A1 (IntAct) [PMID 29789297]; CSNK1A1L (IntAct) [PMID 29789297]; CSNK1D (IntAct) [PMID 29789297]; CSNK1E (IntAct) [PMID 29789297].